GO term: RNA transmembrane transporter activity
Species: Gallus gallus
Database: Gene Ontology annotations
Description: Enables the transfer of RNA, ribonucleic acid, from one side of a membrane to the other.
Identifier: GO:0051033
Parent terms: is a nucleic acid transmembrane transporter activity
Aspect: molecular function
Evidence codes: IBA biological aspect of ancestor

Genes annotated directly (2):
- SIDT1 (SID1 transmembrane family member 1): enables, IBA
- SIDT2 (SID1 transmembrane family member 2): enables, IBA
